# establishment of cell polarity

Organism: Homo sapiens
Source: miEAA, miRPathDB GO Biological process mature

microRNAs (15):
hsa-miR-29a-3p hsa-miR-195-5p hsa-miR-200b-3p hsa-miR-200c-3p hsa-miR-486-3p hsa-miR-6132 hsa-miR-34c-5p hsa-miR-100-5p hsa-miR-133b hsa-miR-126-3p hsa-miR-31-3p hsa-miR-92a-2-5p hsa-miR-6836-5p hsa-miR-324-3p hsa-miR-29b-3p
